Organism: Mus musculus
Source: miEAA, GO Annotations indirect mature

microRNAs (68):
mmu-miR-106a-5p, mmu-miR-1195, mmu-miR-1199-5p, mmu-miR-124-3p, mmu-miR-125a-3p, mmu-miR-129-5p, mmu-miR-132-3p, mmu-miR-135a-5p, mmu-miR-139-3p, mmu-miR-139-5p, mmu-miR-149-5p, mmu-miR-15a-5p, mmu-miR-16-5p, mmu-miR-17-5p, mmu-miR-181a-5p, mmu-miR-1897-5p, mmu-miR-1b-5p, mmu-miR-200b-3p, mmu-miR-20a-5p, mmu-miR-212-3p, mmu-miR-223-3p, mmu-miR-26a-5p, mmu-miR-297a-5p, mmu-miR-298-5p, mmu-miR-301b-3p,
mmu-miR-3057-5p, mmu-miR-3089-5p, mmu-miR-3102-5p, mmu-miR-3110-5p, mmu-miR-323-5p, mmu-miR-324-3p, mmu-miR-340-5p, mmu-miR-34a-5p, mmu-miR-34b-5p, mmu-miR-34c-5p, mmu-miR-425-5p, mmu-miR-449a-5p, mmu-miR-449b, mmu-miR-449c-5p, mmu-miR-466b-3p, mmu-miR-466c-3p, mmu-miR-466d-5p, mmu-miR-466f-3p, mmu-miR-466i-5p, mmu-miR-466k, mmu-miR-466l-5p, mmu-miR-466m-3p, mmu-miR-466n-5p, mmu-miR-466o-3p, mmu-miR-466p-3p,
mmu-miR-466q, mmu-miR-5107-5p, mmu-miR-5125, mmu-miR-5135, mmu-miR-541-5p, mmu-miR-665-3p, mmu-miR-669a-5p, mmu-miR-669f-5p, mmu-miR-669l-5p, mmu-miR-669p-5p, mmu-miR-692, mmu-miR-709, mmu-miR-758-3p, mmu-miR-759, mmu-miR-7b-5p, mmu-miR-804, mmu-miR-881-3p, mmu-miR-9-5p

microRNA set: intracellular copper ion homeostasis (GO:0006878)
